Organism: Homo sapiens
Source: Harmonizome dataset Kinase Library Serine Threonine Kinome Atlas
Set type: kinase
Association: substrate-kinase associations from high-thorughput phosphoproteomics data
Measurement: protein phosphorylation by PSPA

Genes (100):
- MAP2K1 (mitogen-activated protein kinase kinase 1)
- SIRT6 (sirtuin 6)
- KMT2B (lysine methyltransferase 2B)
- TTN (titin)
- CBARP (CACN subunit beta associated regulatory protein)
- THRAP3 (thyroid hormone receptor associated protein 3)
- EPC1 (enhancer of polycomb 1)
- EZHIP (EZH inhibitory protein)
- PPP1R1A (protein phosphatase 1 regulatory inhibitor subunit 1A)
- PPP1R1C (protein phosphatase 1 regulatory inhibitor subunit 1C)
- PPP1R1B (protein phosphatase 1 regulatory inhibitor subunit 1B)
- SCAF1 (SR-related CTD associated factor 1)
- ANKRD34A (ankyrin repeat domain 34A)
- ANKRD17 (ankyrin repeat domain 17)
- SCAP (SREBF chaperone)
- SPEN (spen family transcriptional repressor)
- RPS6KA4 (ribosomal protein S6 kinase A4)
- MKI67 (marker of proliferation Ki-67)
- SNPH (syntaphilin)
- TRA2A (transformer 2 alpha homolog)
- TRA2B (transformer 2 beta homolog)
- TSC22D4 (TSC22 domain family member 4)
- KATNA1 (katanin catalytic subunit A1)
- PDE3B (phosphodiesterase 3B)
- MICALL2 (MICAL like 2)
- RNPS1 (RNA binding protein with serine rich domain 1)
- PLEKHA4 (pleckstrin homology domain containing A4)
- SLCO4A1 (solute carrier organic anion transporter family member 4A1)
- FLJ22184
- CREBZF (CREB/ATF bZIP transcription factor)
- PHLDB1 (pleckstrin homology like domain family B member 1)
- PBRM1 (polybromo 1)
- CDKL5 (cyclin dependent kinase like 5)
- SH3BP1 (SH3 domain binding protein 1)
- ADRB1 (adrenoceptor beta 1)
- GRAMD1B (GRAM domain containing 1B)
- CENPA (centromere protein A)
- ZNF574 (zinc finger protein 574)
- ZNF638 (zinc finger protein 638)
- TBX18 (T-box transcription factor 18)
- SYNPO2L (synaptopodin 2 like)
- MAP7D1 (MAP7 domain containing 1)
- CROCC (ciliary rootlet coiled-coil, rootletin)
- YTHDC1 (YTH N6-methyladenosine RNA binding protein C1)
- SRSF2 (serine and arginine rich splicing factor 2)
- TBX21 (T-box transcription factor 21)
- MIER1 (MIER1 transcriptional regulator)
- REXO1 (RNA exonuclease 1 homolog)
- ARHGAP9 (Rho GTPase activating protein 9)
- TGIF1 (TGFB induced factor homeobox 1)
- CPEB4 (cytoplasmic polyadenylation element binding protein 4)
- ZFP91 (ZFP91 zinc finger protein, atypical E3 ubiquitin ligase)
- PHLPP1 (PH domain and leucine rich repeat protein phosphatase 1)
- SCARF2 (scavenger receptor class F member 2)
- COL17A1 (collagen type XVII alpha 1 chain)
- CHERP (calcium homeostasis endoplasmic reticulum protein)
- WDR4 (WDR4 tRNA N7-guanosine methyltransferase non-catalytic subunit)
- CYS1 (cystin 1)
- BAIAP2L2 (BAR/IMD domain containing adaptor protein 2 like 2)
- HNRNPU (heterogeneous nuclear ribonucleoprotein U)
- YRDC (yrdC N6-threonylcarbamoyltransferase domain containing)
- ARHGEF37 (Rho guanine nucleotide exchange factor 37)
- USP36 (ubiquitin specific peptidase 36)
- LRRC1 (leucine rich repeat containing 1)
- EOMES (eomesodermin)
- SHANK2 (SH3 and multiple ankyrin repeat domains 2)
- SHANK1 (SH3 and multiple ankyrin repeat domains 1)
- PPP1R13L (protein phosphatase 1 regulatory subunit 13 like)
- GAS2L1 (growth arrest specific 2 like 1)
- ABLIM3 (actin binding LIM protein family member 3)
- MTX1 (metaxin 1)
- SCRIB (scribble planar cell polarity protein)
- EMD (emerin)
- UBAC1 (UBA domain containing 1)
- SCX (scleraxis bHLH transcription factor)
- ENOX1 (ecto-NOX disulfide-thiol exchanger 1)
- INPP5E (inositol polyphosphate-5-phosphatase E)
- RBM8A (RNA binding motif protein 8A)
- SGIP1 (SH3GL interacting endocytic adaptor 1)
- KIF1C (kinesin family member 1C)
- ZFP36 (ZFP36 zinc finger CCCH-type)
- SNX11 (sorting nexin 11)
- METTL14 (methyltransferase 14, N6-adenosine-methyltransferase non-catalytic subunit)
- SHKBP1 (SH3KBP1 binding protein 1)
- MAP3K1 (mitogen-activated protein kinase kinase kinase 1)
- BTBD10 (BTB domain containing 10)
- ZNF318 (zinc finger protein 318)
- UBR5 (ubiquitin protein ligase E3 component n-recognin 5)
- SOBP (sine oculis binding protein homolog)
- ENOX2 (ecto-NOX disulfide-thiol exchanger 2)
- CEP350 (centrosomal protein 350)
- ZC3H13 (zinc finger CCCH-type containing 13)
- SRRM1 (serine and arginine repetitive matrix 1)
- SRRM2 (serine/arginine repetitive matrix 2)
- SCAF11 (SR-related CTD associated factor 11)
- SPTBN1 (spectrin beta, non-erythrocytic 1)
- CASS4 (Cas scaffold protein family member 4)
- ITPKB (inositol-trisphosphate 3-kinase B)
- DISP2 (dispatched RND transporter family member 2)
- DGKZ (diacylglycerol kinase zeta)

Gene list: HIPK3
homeodomain interacting protein kinase 3.  (NCBI Entrez Gene Database, 10114)
